Structure: head (part 2 of 4)
Species: Mus musculus
Database: Alliance of Genome Resources curated wild-type expression
Identifier: EMAPA:31858
Parent terms: is a body region; part of craniocervical region
Child terms with annotated genes: future brain (9282); head mesenchyme (882); ear (3191); eye (6731); nose (4024); brain (11319); cranium (2063); cranial muscle (232); face (2830); future pituitary (165); head bone (1215); head blood vessel (106); head skin (66); head surface ectoderm (255); craniofacial suture (67)
Aspect: anatomical structure
Further genes annotated only to more specific terms: 11067

Genes expressed here, continued:
- Evl: (TS21, western) PMID:10069337
- Evx1: (TS21, RNA in situ) PMID:15618518; (TS27, RNA in situ) PMID:15618518
- Evx2: (TS27, RNA in situ) PMID:15618518; (TS21, RNA in situ) PMID:15618518
- Ewsr1: (TS21, RNA in situ) PMID:15618518
- Ext1: (TS20, RNA in situ) PMID:9703997; (TS19, RNA in situ) PMID:9703997; 3 more
- Ext2: (TS19, RNA in situ) PMID:10878610; (TS17, RNA in situ) PMID:10878610
- Extl1: (TS17, RNA in situ) PMID:10878610; (TS19, RNA in situ) PMID:10878610
- Eya1: (TS25, RNA in situ) PMID:9817915; (TS21, RT-PCR) PMID:20956555; 5 more
- Eya3: (TS23, RT-PCR) PMID:19102749; (TS21, RT-PCR) PMID:19102749; 1 more
- Eya4: (TS20, RNA in situ) PMID:18219393
- Ezh1 (enhancer of zeste 1 polycomb repressive complex 2 subunit): (TS24, RT-PCR) PMID:9584197; (TS26, RT-PCR) PMID:9584197
- Ezh2: (TS24, RT-PCR) PMID:9584197; (TS26, RT-PCR) PMID:9584197
- Fam220a: (TS20, western) PMID:23917203; (TS17, western) PMID:23917203; 3 more
- Fam89b: (TS18, northern) PMID:10512749
- Fap: (TS25, RT-PCR) PMID:9139873; (TS22, RT-PCR) PMID:9139873
- Fat1: (TS19, RNA in situ) PMID:10741417
- Fblim1: (TS21, RNA in situ) PMID:15618518; (TS27, RNA in situ) PMID:15618518
- Fbln1: (TS17, knock-in reporter) PMID:18538758
- Fbxo11 (F-box protein 11): (TS28, western) PMID:17035249
- Fbxo41: (TS16, western) PMID:26063905
- Fbxo5: (TS13, RT-PCR) PMID:15799026
- Fcho2: (TS17, RNA in situ) PMID:15031102
- Fev: (TS27, RNA in situ) PMID:15618518; (TS21, RNA in situ) PMID:15618518
- Fezf1: (TS17, RT-PCR) PMID:16893423
- Fezf2: (TS21, RNA in situ) PMID:15618518; (TS27, RNA in situ) PMID:15618518
- Fgd5: (TS21, RNA in situ) PMID:15618518
- Fgf1: (TS21, northern) PMID:2318343
- Fgf10: (TS15, RT-PCR) PMID:21070765; (TS25, RT-PCR) PMID:38921483
- Fgf12: (TS20, RNA in situ) PMID:9232594
- Fgf16: (TS15, RT-PCR) PMID:18565327; (TS17, RT-PCR) PMID:18565327
- Fgf17: (TS15, RT-PCR) PMID:21070765
- Fgf2: (TS21, northern) PMID:11573950; (TS21, northern) PMID:2318343; 1 more
- Fgf20 (fibroblast growth factor 20): (TS16, RNA in situ) PMID:11900978; (TS17, RNA in situ) PMID:11900978
- Fgf3: (TS15, northern) PMID:3293998; (TS15, RT-PCR) PMID:21070765
- Fgf4: (TS22, RT-PCR) PMID:9046041; (TS19, RT-PCR) PMID:1531642; 2 more
- Fgf5: (TS21, northern) PMID:2318343
- Fgf6: (TS22, RNA in situ) PMID:8223280
- Fgf7 (fibroblast growth factor 7): (TS25, RT-PCR) PMID:38921483
- Fgf8 (fibroblast growth factor 8): (TS17, RT-PCR) PMID:15615879; (TS15, RT-PCR) PMID:21070765; 13 more
- Fgfr1 (fibroblast growth factor receptor 1): (TS19, northern) PMID:8382556; (TS25, northern) PMID:8382556; 5 more
- Fgfr2: (TS19, RNA in situ) PMID:11165488; (TS19, northern) PMID:8382556; 4 more
- Fgfr3 (fibroblast growth factor receptor 3): (TS25, northern) PMID:8382556; (TS19, northern) PMID:8382556; 1 more
- Fhl2: (TS21, RNA in situ) PMID:15618518
- Fhl3: (TS21, RNA in situ) PMID:15618518; (TS27, RNA in situ) PMID:15618518
- Fibin (fin bud initiation factor homolog (zebrafish)): (TS18, RT-PCR) PMID:21615908; (TS21, RT-PCR) PMID:21615908; 3 more
- Filip1: (TS24, northern) PMID:25220605
- Flna: (TS15, immunohistochemistry) PMID:20549728
- Flnb: (TS17, knock-in reporter) PMID:17635842
- Flrt3: (TS17, RNA in situ) PMID:19635589
- Flt4: (TS15, immunohistochemistry) PMID:29877568
- Fmn1: (TS14, northern) PMID:2392150; (TS18, northern) PMID:2392150; 5 more
- Fndc4: (TS15, RNA in situ) PMID:12384288
- Fndc5: (TS15, RNA in situ) PMID:12384288; (TS21, RNA in situ) PMID:12112469
- Folr1: (TS20, RNase protection) PMID:9973545; (TS12, RNase protection) PMID:9973545; 2 more
- Folr2: (TS12, RNase protection) PMID:9973545; (TS16, RNase protection) PMID:9973545; 2 more
- Fos: (TS21, RNA in situ) PMID:15618518; (TS27, RNA in situ) PMID:15618518
- Fosb: (TS27, RNA in situ) PMID:15618518; (TS21, RNA in situ) PMID:15618518
- Fosl2: (TS21, RNA in situ) PMID:15618518; (TS23, RT-PCR) PMID:7700631; 5 more
- Foxa1: (TS27, RNA in situ) PMID:15618518; (TS21, RNA in situ) PMID:15618518
- Foxa2: (TS17, RT-PCR) PMID:16893423; (TS21, RNA in situ) PMID:15618518; 3 more
- Foxb1: (TS27, RNA in situ) PMID:15618518; (TS21, RNA in situ) PMID:15618518
- Foxc1: (TS21, RT-PCR) PMID:16759280; (TS17, RNA in situ) PMID:33667029
- Foxc2: (TS27, RNA in situ) PMID:15618518; (TS17, RNA in situ) PMID:33667029; 1 more
- Foxd1: (TS27, RNA in situ) PMID:15618518; (TS21, northern) PMID:7815060; 1 more
- Foxd2: (TS21, RNA in situ) PMID:15618518
- Foxd3: (TS21, RNA in situ) PMID:15618518; (TS27, RNA in situ) PMID:15618518
- Foxd4: (TS21, RNA in situ) PMID:15618518; (TS27, RNA in situ) PMID:15618518
- Foxe3: (TS19, RT-PCR) PMID:24307298; (TS17, RT-PCR) PMID:24307298; 1 more
- Foxf1: (TS27, RNA in situ) PMID:15618518; (TS21, RNA in situ) PMID:15618518
- Foxf2: (TS21, RNA in situ) PMID:15618518; (TS19, RNA in situ) PMID:14745957; 1 more
- Foxg1: (TS21, RNA in situ) PMID:15618518; (TS21, western) PMID:10781944; 1 more
- Foxj1: (TS21, RNA in situ) PMID:15618518; (TS27, RNA in situ) PMID:15618518
- Foxj3: (TS21, RNA in situ) PMID:15618518
- Foxk1: (TS21, RNA in situ) PMID:15618518; (TS27, RNA in situ) PMID:15618518
- Foxk2: (TS21, RNA in situ) PMID:15618518
- Foxl1 (forkhead box L1): (TS20, RNA in situ) PMID:8674414; (TS21, RNA in situ) PMID:15618518; 1 more
- Foxl2: (TS17, RT-PCR) PMID:24565867; (TS20, RT-PCR) PMID:24565867; 1 more
- Foxm1: (TS21, RNA in situ) PMID:15618518; (TS27, RNA in situ) PMID:15618518
- Foxn2: (TS17, RNA in situ) PMID:12351180
- Foxn3: (TS21, knock-in reporter) PMID:20691664; (TS19, knock-in reporter) PMID:20691664; 2 more
- Foxn4: (TS21, RNA in situ) PMID:15618518; (TS27, RNA in situ) PMID:15618518
- Foxo1: (TS21, RNA in situ) PMID:15618518; (TS27, RNA in situ) PMID:15618518
- Foxo4 (forkhead box O4): (TS27, RNA in situ) PMID:15618518; (TS21, RNA in situ) PMID:15618518
- Foxp2: (TS21, RNA in situ) PMID:15618518; (TS27, RNA in situ) PMID:15618518
- Foxp4: (TS27, RNA in situ) PMID:15618518; (TS21, RNA in situ) PMID:15618518
- Foxq1: (TS21, RNA in situ) PMID:15618518; (TS27, RNA in situ) PMID:15618518
- Frem1: (TS19, RNA in situ) PMID:19732862
- Fus: (TS27, RNA in situ) PMID:15618518; (TS21, RNA in situ) PMID:15618518
- Fuz (fuzzy planar cell polarity protein): (TS15, RNA in situ) PMID:21840926
- Fyn: (TS20, RT-PCR) PMID:21915273
- Fzd1: (TS19, RNA in situ) PMID:18364260
- Fzd10: (TS17, RT-PCR) PMID:16893423
- Fzd2: (TS22, RT-PCR) PMID:11845287; (TS20, RT-PCR) PMID:11845287
- Fzd4: (TS22, RT-PCR) PMID:9160667; (TS19, RNA in situ) PMID:18364260
- Fzd6: (TS19, RNA in situ) PMID:10415363
- Fzd7: (TS17, RT-PCR) PMID:15615879; (TS18, RT-PCR) PMID:15615879; 1 more
- Fzd9: (TS19, RNA in situ) PMID:10198163
- G2e3: (TS20, knock-in reporter) PMID:18511420
- G6pdx: (TS22, RT-PCR) PMID:9169132
- Gabpa: (TS21, RNA in situ) PMID:15618518; (TS27, RNA in situ) PMID:15618518
- Gabpb1: (TS13, RNA in situ) PMID:17683524
- Gabra5: (TS20, RT-PCR) PMID:39738558
- Gabrb1: (TS20, RT-PCR) PMID:39738558
- Gabrb3: (TS24, northern) PMID:8389469; (TS20, RT-PCR) PMID:39738558
- Gad1: (TS20, RT-PCR) PMID:7935469; (TS21, RT-PCR) PMID:7935469; 3 more
- Gadd45b: (TS13, RT-PCR) PMID:15799026
- Galnt4: (TS20, northern) PMID:16759280; (TS21, northern) PMID:16759280
- Gap43: (TS13, RNA in situ) PMID:12106019; (TS22, northern) PMID:12106019; 1 more
- Gas1: (TS15, RNA in situ) PMID:11356029
- Gas2: (TS13, RT-PCR) PMID:15799026
- Gas5: (TS13, RT-PCR) PMID:15799026
- Gata1: (TS15, RT-PCR) PMID:10529424; (TS13, RT-PCR) PMID:10529424; 5 more
- Gata2: (TS27, RNA in situ) PMID:15618518; (TS21, RNA in situ) PMID:15618518
- Gata3: (TS21, RNA in situ) PMID:15618518; (TS27, RNA in situ) PMID:15618518
- Gata6: (TS21, RNA in situ) PMID:15618518
- Gatm (glycine amidinotransferase (L-arginine:glycine amidinotransferase)): (TS25, northern) PMID:12671064
- Gbf1 (golgi-specific brefeldin A-resistance factor 1): (TS19, RT-PCR) PMID:11247667; (TS27, RT-PCR) PMID:11247667; 2 more
- Gbx2: (TS21, RNA in situ) PMID:15618518; (TS17, RNA in situ) PMID:11731460; 2 more
- Gclc: (TS20, RNA in situ) PMID:11933164
- Gclm: (TS20, RNA in situ) PMID:11933164
- Gcm1 (glial cells missing homolog 1): (TS15, RT-PCR) PMID:9770492
- Gcm2: (TS19, RT-PCR) PMID:9770492; (TS15, RT-PCR) PMID:9770492
- Gcn1: (TS22, RT-PCR) PMID:32324833
- Gdf11: (TS15, RNA in situ) PMID:31183862
- Gdf6: (TS17, RT-PCR) PMID:16104381
- Gdi1: (TS20, northern) PMID:7543319
- Gdi2: (TS20, northern) PMID:7543319
- Gdnf: (TS17, RNA in situ) PMID:8808409
- Gga1: (TS22, western) PMID:22291915
- Gga2: (TS22, western) PMID:22291915
- Gga3: (TS22, western) PMID:22291915
- Ggnbp2: (TS21, RNA in situ) PMID:15618518
- Gipc1: (TS23, northern) PMID:10318831
- Gja1: (TS25, nuclease S1) PMID:2060697; (TS19, nuclease S1) PMID:2060697; 4 more
- Gja8: (TS18, RT-PCR) PMID:12097863; (TS21, RT-PCR) PMID:12097863; 1 more
- Gjb2: (TS25, nuclease S1) PMID:2060697; (TS23, nuclease S1) PMID:2060697; 2 more
- Gjd4: (TS27, northern) PMID:15466892
- Gli1: (TS23, RNA in situ) PMID:34353359; (TS21, RNA in situ) PMID:15618518; 3 more
- Gli2: (TS19, RNA in situ) PMID:8150204; (TS21, RNA in situ) PMID:15618518; 1 more
- Gli3 (GLI-Kruppel family member GLI3): (TS14, RT-PCR) PMID:18452488; (TS25, northern) PMID:8302891; 5 more
- Glis1 (GLIS family zinc finger 1): (TS19, RNA in situ) PMID:12385751; (TS21, RNA in situ) PMID:15618518; 1 more
- Glis2: (TS21, RNA in situ) PMID:15618518; (TS27, RNA in situ) PMID:15618518
- Glis3: (TS17, RNA in situ) PMID:14500813
- Gm6471: (TS21, RT-PCR) PMID:21576366
- Gne: (TS17, western) PMID:38237079
- Gnpat: (TS19, northern) PMID:11171065
- Gnrh1: (TS21, RNA in situ) PMID:18948403; (TS20, immunohistochemistry) PMID:22912413; 9 more
- Golgb1: (TS17, RNA in situ) PMID:28509431
- Gosr2: (TS17, RT-PCR) PMID:15690355
- Gp1ba: (TS19, RT-PCR) PMID:38237079
- Gp5: (TS17, immunohistochemistry) PMID:25995324; (TS19, RT-PCR) PMID:38237079; 1 more
- Gp6: (TS19, RT-PCR) PMID:38237079
- Gp9: (TS19, RT-PCR) PMID:38237079
- Gpc1: (TS12, RNA in situ) PMID:17107664
- Gpr143: (TS20, RT-PCR) PMID:11095635; (TS17, RT-PCR) PMID:11095635; 1 more
- Grhl1: (TS21, RNA in situ) PMID:15618518
- Grhl2: (TS21, RNA in situ) PMID:15618518
- Gsc: (TS23, RNA in situ) PMID:14973294; (TS17, immunohistochemistry) PMID:24290375; 1 more
- Gsn: (TS22, western) PMID:9819354; (TS21, western) PMID:9819354; 1 more
- Gsx1: (TS21, RNA in situ) PMID:15618518; (TS27, RNA in situ) PMID:15618518
- Gtf2a1: (TS21, RNA in situ) PMID:15618518; (TS17, western) PMID:25664857
- Gtf2a2: (TS17, western) PMID:25664857
- Gtf2i: (TS21, RNA in situ) PMID:15618518; (TS27, RNA in situ) PMID:15618518
- Gtf3a: (TS21, RNA in situ) PMID:15618518
- H19: (TS20, RNase protection) PMID:9584186
- Hacl1: (TS19, northern) PMID:11171065
- Hand1: (TS27, RNA in situ) PMID:15618518; (TS21, RNA in situ) PMID:15618518
- Hand2: (TS26, RNA in situ) PMID:12729557
- Hap1: (TS23, northern) PMID:10713390
- Hat1: (TS19, immunohistochemistry) PMID:23754951; (TS20, immunohistochemistry) PMID:23754951
- Hbb-b1: (TS20, RT-PCR) PMID:10529424
- Hbb-bh1: (TS13, RT-PCR) PMID:10529424; (TS14, RT-PCR) PMID:10529424; 3 more
- Hbb-bh2: (TS20, knock-in reporter) PMID:24194600
- Hc: (TS21, RT-PCR) PMID:8138038; (TS20, RT-PCR) PMID:8138038
- Hdac1: (TS13, RNA in situ) PMID:12032080; (TS13, immunohistochemistry) PMID:12032080
- Hdac2: (TS27, RNA in situ) PMID:15618518; (TS21, RNA in situ) PMID:15618518; 1 more
- Herc2: (TS24, RNase protection) PMID:10441737
- Hes1: (TS27, RNA in situ) PMID:15618518; (TS21, RNA in situ) PMID:15618518
- Hes3: (TS21, RNA in situ) PMID:15618518
- Hes5: (TS21, RNA in situ) PMID:15618518; (TS27, RNA in situ) PMID:15618518
- Hes6: (TS21, RNA in situ) PMID:15618518
- Hes7: (TS21, RNA in situ) PMID:15618518; (TS27, RNA in situ) PMID:15618518
- Hesx1: (TS13, RT-PCR) PMID:17931718; (TS15, RT-PCR) PMID:25664857; 3 more
- Hey1 (hairy/enhancer-of-split related with YRPW motif 1): (TS21, RNA in situ) PMID:15618518; (TS27, RNA in situ) PMID:15618518; 1 more
- Heyl: (TS27, RNA in situ) PMID:15618518; (TS21, RNA in situ) PMID:15618518
- Hgf: (TS18, RT-PCR) PMID:8681797
- Hgs: (TS17, immunohistochemistry) PMID:37573008; (TS15, immunohistochemistry) PMID:37573008
- Hhex: (TS15, RT-PCR) PMID:25664857; (TS21, RNA in situ) PMID:15618518; 1 more
- Hhip: (TS23, RNA in situ) PMID:34353359
- Hic1: (TS21, RNA in situ) PMID:15618518
- Hif1a: (TS23, RNA in situ) PMID:9545558
- Hinfp: (TS21, RNA in situ) PMID:15618518
- Hivep1: (TS27, RNA in situ) PMID:15618518; (TS21, RNA in situ) PMID:15618518
- Hivep2 (human immunodeficiency virus type I enhancer binding protein 2): (TS21, RNA in situ) PMID:15618518
- Hk2: (TS19, RT-PCR) PMID:38237079
- Hlx: (TS20, RNase protection) PMID:1672660
- Hmg20a: (TS21, RNA in situ) PMID:15618518; (TS27, RNA in situ) PMID:15618518
- Hmg20b: (TS21, RNA in situ) PMID:15618518
- Hmga1: (TS25, northern) PMID:7651535; (TS20, northern) PMID:7651535; 6 more
- Hmga2: (TS22, northern) PMID:7651535; (TS17, northern) PMID:7651535; 3 more
- Hmgb1: (TS27, RNA in situ) PMID:15618518; (TS21, RNA in situ) PMID:15618518
- Hmgb2: (TS27, RNA in situ) PMID:15618518; (TS21, RNA in situ) PMID:15618518
- Hmgb3: (TS21, RNA in situ) PMID:15618518; (TS27, RNA in situ) PMID:15618518
- Hmgn1: (TS21, RNA in situ) PMID:15618518
- Hmgn2: (TS21, RNA in situ) PMID:15618518
- Hmgxb4: (TS27, RNA in situ) PMID:15618518; (TS21, RNA in situ) PMID:15618518
- Hmox1: (TS23, RT-PCR) PMID:29164113
- Hmox2: (TS23, RT-PCR) PMID:29164113
- Hmx1: (TS21, RNA in situ) PMID:15618518; (TS27, RNA in situ) PMID:15618518
- Hmx2: (TS21, RNA in situ) PMID:15618518
- Hmx3: (TS21, RNA in situ) PMID:15618518; (TS27, RNA in situ) PMID:15618518
- Hnf1a: (TS21, RNA in situ) PMID:15618518
- Hnf1b: (TS27, RNA in situ) PMID:15618518; (TS21, RNA in situ) PMID:15618518
- Hnf4a: (TS21, RNA in situ) PMID:15618518
- Hnf4g: (TS21, RNA in situ) PMID:15618518
- Hopx: (TS12, RNA in situ) PMID:12297046; (TS11, RNA in situ) PMID:12297046; 1 more
- Hoxa1: (TS21, RNA in situ) PMID:15618518
- Hoxa10: (TS21, RNA in situ) PMID:15618518
- Hoxa11 (homeobox A11): (TS27, RNA in situ) PMID:15618518; (TS21, RNA in situ) PMID:15618518
- Hoxa13: (TS21, RNA in situ) PMID:15618518
- Hoxa2: (TS22, northern) PMID:10789828; (TS21, RNA in situ) PMID:15618518; 3 more
- Hoxa3: (TS27, RNA in situ) PMID:15618518; (TS21, RNA in situ) PMID:15618518
- Hoxa4: (TS20, northern) PMID:2441396
- Hoxa7: (TS21, RNA in situ) PMID:15618518; (TS27, RNA in situ) PMID:15618518
- Hoxa9 (homeobox A9): (TS27, RNA in situ) PMID:15618518; (TS21, RNA in situ) PMID:15618518
- Hoxb1 (homeobox B1): (TS21, RNA in situ) PMID:15618518
- Hoxb2: (TS27, RNA in situ) PMID:15618518; (TS21, RNA in situ) PMID:15618518
- Hoxb3: (TS27, RNA in situ) PMID:15618518; (TS21, RNA in situ) PMID:15618518
- Hoxb5: (TS21, RNA in situ) PMID:15618518; (TS21, RNase protection) PMID:1989904; 1 more
- Hoxb6: (TS21, RNA in situ) PMID:15618518; (TS27, RNA in situ) PMID:15618518
- Hoxb7: (TS21, RNA in situ) PMID:15618518; (TS27, RNA in situ) PMID:15618518
- Hoxb8: (TS21, RNA in situ) PMID:15618518; (TS27, RNA in situ) PMID:15618518
- Hoxb9: (TS21, RNA in situ) PMID:15618518; (TS27, RNA in situ) PMID:15618518
- Hoxc13: (TS13, RT-PCR) PMID:24155669
- Hoxc5: (TS21, RNA in situ) PMID:15618518
- Hoxc8: (TS21, RNA in situ) PMID:15618518
- Hoxd1: (TS27, RNA in situ) PMID:15618518; (TS21, RNA in situ) PMID:15618518
- Hoxd11: (TS27, RNA in situ) PMID:15618518; (TS21, RNA in situ) PMID:15618518
- Hoxd12: (TS16, RT-PCR) PMID:8756292; (TS20, RT-PCR) PMID:8756292; 1 more
- Hoxd13: (TS21, RNA in situ) PMID:15618518
- Hoxd3: (TS21, RNA in situ) PMID:15618518; (TS27, RNA in situ) PMID:15618518
- Hoxd4: (TS21, RNA in situ) PMID:15618518; (TS27, RNA in situ) PMID:15618518
- Hoxd8: (TS21, RNA in situ) PMID:15618518
- Hsd17b4: (TS19, northern) PMID:11171065; (TS19, western) PMID:11171065
- Hsf2: (TS27, RNA in situ) PMID:15618518; (TS21, RNA in situ) PMID:15618518
- Htt: (TS22, northern) PMID:8528205; (TS26, northern) PMID:8528205
- Hus1: (TS24, northern) PMID:10395797
- Ibtk: (TS21, RNA in situ) PMID:15618518
- Id1: (TS15, northern) PMID:1426618; (TS19, northern) PMID:1426618; 7 more
- Id2: (TS21, RNA in situ) PMID:15618518; (TS27, RNA in situ) PMID:15618518
- Id3: (TS27, RNA in situ) PMID:15618518; (TS21, RNA in situ) PMID:15618518
- Id4: (TS21, RNA in situ) PMID:15618518; (TS17, RT-PCR) PMID:16893423
- Idh1: (TS22, RNA in situ) PMID:17626619
- Ier3: (TS13, RT-PCR) PMID:15799026
- Ier5: (TS13, RT-PCR) PMID:15799026
- Ifng: (TS21, RT-PCR) PMID:8138038; (TS20, RT-PCR) PMID:8138038
- Igdcc3: (TS20, RT-PCR) PMID:24249052; (TS13, RT-PCR) PMID:24249052; 1 more
- Igf1: (TS17, RT-PCR) PMID:16893423; (TS27, northern) PMID:11472836
- Igf1r: (TS27, northern) PMID:11472836
- Igf2: (TS20, RNase protection) PMID:9584186; (TS18, RT-PCR) PMID:15615879; 1 more
- Igf2os (insulin-like growth factor 2, opposite strand): (TS21, northern) PMID:8398118
- Igf2r: (TS20, RT-PCR) PMID:7894489
- Igfbp5: (TS19, RNA in situ) PMID:10926090
- Ighmbp2: (TS21, RNA in situ) PMID:15618518
- Ikzf1: (TS27, RNA in situ) PMID:15618518; (TS21, RNA in situ) PMID:15618518
- Ikzf4: (TS21, RNA in situ) PMID:15618518
- Ikzf5: (TS20, knock-in reporter) PMID:24194600
- Il11ra1: (TS28, RNA in situ) PMID:21741611
- Il11ra2: (TS20, RNA in situ) PMID:1283314
- Il17rd: (TS20, RNA in situ) PMID:11960706; (TS17, RNA in situ) PMID:15031102
- Il1a: (TS20, RT-PCR) PMID:8138038; (TS21, RT-PCR) PMID:8138038
- Il1b: (TS20, RT-PCR) PMID:8138038; (TS21, RT-PCR) PMID:8138038
- Il1rl1: (TS21, RNase protection) PMID:8131748; (TS24, RNase protection) PMID:8131748; 3 more
- Il3: (TS21, RT-PCR) PMID:8138038; (TS20, RT-PCR) PMID:8138038
- Il6: (TS21, RT-PCR) PMID:8138038; (TS20, RT-PCR) PMID:8138038
- Ing1: (TS27, RNA in situ) PMID:15618518; (TS21, RNA in situ) PMID:15618518
- Ing3: (TS21, RNA in situ) PMID:15618518
- Inka1 (inka box actin regulator 1): (TS23, knock-in reporter) PMID:20175189
- Inpp5e: (TS17, RNA in situ) PMID:19668215
- Ins2: (TS15, RT-PCR) PMID:8421685; (TS17, RT-PCR) PMID:8421685; 7 more
- Ipmk: (TS13, RNA in situ) PMID:15939867; (TS15, RNA in situ) PMID:15939867
- Irf1: (TS21, RNA in situ) PMID:15618518
- Irf3: (TS21, RNA in situ) PMID:15618518
- Irf5: (TS27, RNA in situ) PMID:15618518
- Irf9: (TS21, RNA in situ) PMID:15618518
- Irx1: (TS21, RNA in situ) PMID:15618518; (TS27, RNA in situ) PMID:15618518
- Irx3 (Iroquois related homeobox 3): (TS17, RNA in situ) PMID:9817915; (TS21, RNA in situ) PMID:15618518; 3 more
- Irx4: (TS21, RNA in situ) PMID:15618518; (TS27, RNA in situ) PMID:15618518
- Irx5 (Iroquois homeobox 5): (TS21, RNA in situ) PMID:15618518; (TS27, RNA in situ) PMID:15618518
- Irx6: (TS27, RNA in situ) PMID:15618518; (TS21, RNA in situ) PMID:15618518
- Isl1: (TS21, RNA in situ) PMID:15618518; (TS27, RNA in situ) PMID:15618518
- Isl2: (TS27, RNA in situ) PMID:15618518; (TS21, RNA in situ) PMID:15618518
- Ist1: (TS17, immunohistochemistry) PMID:37573008
- Isx: (TS27, RNA in situ) PMID:15618518
- Itga2b: (TS15, immunohistochemistry) PMID:25995324; (TS17, immunohistochemistry) PMID:25995324
- Itga4: (TS13, RNA in situ) PMID:15366018
- Itga5: (TS15, immunohistochemistry) PMID:9334279
- Itga6: (TS13, RNA in situ) PMID:15366018; (TS14, RNA in situ) PMID:15366018; 3 more
- Itgb3: (TS17, RT-PCR) PMID:15690355
- Jag2: (TS25, RNA in situ) PMID:9817915; (TS20, RNA in situ) PMID:9817915; 1 more
- Jdp2: (TS21, RNA in situ) PMID:15618518
- Jrk (JRK helix-turn-helix protein): (TS21, RNA in situ) PMID:15618518
- Jun: (TS21, western) PMID:31092598
- Junb: (TS21, RNA in situ) PMID:15618518
- Jund (jun D proto-oncogene, AP-1 transcription factor subunit): (TS21, RNA in situ) PMID:15618518
- Kat2a: (TS27, RNA in situ) PMID:15618518; (TS21, RNA in situ) PMID:15618518
- Kat6a: (TS13, RNA in situ) PMID:25922517; (TS21, RNA in situ) PMID:15618518
- Kazald1: (TS25, RNA in situ) PMID:15261838; (TS24, RNA in situ) PMID:15261838
- Kbtbd3: (TS21, RNA in situ) PMID:15618518; (TS27, RNA in situ) PMID:15618518
- Kcnh2: (TS15, RNA in situ) PMID:18948620
- Kcnip3: (TS20, RT-PCR) PMID:11161465
- Kcnq1: (TS21, RT-PCR) PMID:9584186
- Kcnq1ot1: (TS17, RT-PCR) PMID:23028363
- Kdm4a: (TS21, RNA in situ) PMID:15618518
- Kdm4b: (TS21, RNA in situ) PMID:15618518
- Kdm4c (lysine (K)-specific demethylase 4C): (TS21, RNA in situ) PMID:15618518
- Kdm5b: (TS21, RNA in situ) PMID:15618518
- Kdm5c: (TS21, RNA in situ) PMID:15618518
- Kdr: (TS14, RT-PCR) PMID:10529424; (TS15, knock-in reporter) PMID:21030789; 4 more
- Kif2c: (TS20, knock-in reporter) PMID:24194600
- Kifbp: (TS19, RT-PCR) PMID:29192291
- Kiss1r: (TS21, RNA in situ) PMID:18948403
- Kit: (TS15, RNA in situ) PMID:1699718
- Klf10: (TS21, RNA in situ) PMID:15618518; (TS27, RNA in situ) PMID:15618518
- Klf12: (TS27, RNA in situ) PMID:15618518; (TS21, RNA in situ) PMID:15618518
- Klf15: (TS21, RNA in situ) PMID:15618518
- Klf17: (TS21, RNA in situ) PMID:15618518
- Klf3: (TS27, RNA in situ) PMID:15618518; (TS21, RNA in situ) PMID:15618518
- Klf4 (Kruppel-like transcription factor 4 (gut)): (TS17, RT-PCR) PMID:11741941; (TS27, RNA in situ) PMID:15618518; 4 more
- Klf6: (TS27, RNA in situ) PMID:15618518; (TS21, RNA in situ) PMID:15618518
- Klf7: (TS27, RNA in situ) PMID:15618518; (TS21, RNA in situ) PMID:15618518
- Klhl12: (TS21, RNA in situ) PMID:15618518
- Klhl21: (TS21, RNA in situ) PMID:15618518
- Klhl5: (TS21, RNA in situ) PMID:15618518
- Kmt2a (lysine (K)-specific methyltransferase 2A): (TS27, RNA in situ) PMID:15618518; (TS21, RNA in situ) PMID:15618518
- Kmt2c: (TS21, RNA in situ) PMID:15618518
- Kmt2d: (TS23, RT-PCR) PMID:31228576; (TS21, RT-PCR) PMID:31228576
- Kmt5b (lysine methyltransferase 5B): (TS14, knock-in reporter) PMID:36897941
- Krabd3: (TS21, RNA in situ) PMID:15618518; (TS27, RNA in situ) PMID:15618518
- Kras: (TS20, RT-PCR) PMID:9362444; (TS23, RT-PCR) PMID:9362444
- Krt12: (TS23, immunohistochemistry) PMID:7531631
- Krt14: (TS22, immunohistochemistry) PMID:7531631
- Krt18 (keratin 18): (TS17, RT-PCR) PMID:15615879; (TS18, RT-PCR) PMID:15615879
- Krt4: (TS23, immunohistochemistry) PMID:7531631
- Krt8: (TS15, immunohistochemistry) PMID:8651505
- L3mbtl1: (TS21, RNA in situ) PMID:15618518
- Laptm5: (TS18, northern) PMID:8661146
- Lasp1: (TS21, RNA in situ) PMID:15618518; (TS27, RNA in situ) PMID:15618518
- Lcor: (TS21, RNA in situ) PMID:15618518
- Ldb1: (TS27, RNA in situ) PMID:15618518; (TS21, RNA in situ) PMID:15618518
- Ldb3: (TS21, RNA in situ) PMID:15618518
- Lef1: (TS19, RNA in situ) PMID:19303461; (TS27, RNA in situ) PMID:15618518; 3 more
- Lfng (LFNG O-fucosylpeptide 3-beta-N-acetylglucosaminyltransferase): (TS20, northern) PMID:10341080
- Lgals3: (TS21, RNA in situ) PMID:7655085
- Lgi1: (TS21, western) PMID:18563303; (TS21, RT-PCR) PMID:18563303
- Lgr4: (TS22, RNA in situ) PMID:37651925
- Lgr5: (TS19, RNA in situ) PMID:41253813; (TS22, RNA in situ) PMID:37651925; 1 more
- Lgr6: (TS22, RNA in situ) PMID:37651925
- Lhx1: (TS21, RT-PCR) PMID:20956555; (TS21, RNA in situ) PMID:15618518; 1 more
- Lhx2: (TS27, RNA in situ) PMID:15618518; (TS21, RNA in situ) PMID:15618518
- Lhx3: (TS27, RNA in situ) PMID:15618518; (TS19, northern) PMID:16859901; 1 more
- Lhx4: (TS21, RNA in situ) PMID:15618518; (TS27, RNA in situ) PMID:15618518
- Lhx5: (TS21, northern) PMID:9022063; (TS15, northern) PMID:9022063; 4 more
- Lhx6: (TS21, RNA in situ) PMID:15618518; (TS27, RNA in situ) PMID:15618518
- Lhx8: (TS15, RNA in situ) PMID:31232685; (TS20, northern) PMID:8929991; 4 more
- Lhx9: (TS21, RNA in situ) PMID:15618518; (TS27, RNA in situ) PMID:15618518
- Lif: (TS21, RT-PCR) PMID:8138038; (TS20, RT-PCR) PMID:8138038
- Lim2: (TS19, RT-PCR) PMID:12097863; (TS18, RT-PCR) PMID:12097863; 2 more
- Limk1: (TS18, RT-PCR) PMID:15615879; (TS12, RNA in situ) PMID:8541208; 2 more
- Lims1: (TS27, RNA in situ) PMID:15618518; (TS21, RNA in situ) PMID:15618518
- Lims2: (TS21, RNA in situ) PMID:15618518
- Lix1: (TS14, RT-PCR) PMID:20589882; (TS13, RT-PCR) PMID:20589882
- Llgl1: (TS27, RNA in situ) PMID:15618518; (TS21, RNA in situ) PMID:15618518
- Lmbr1: (TS19, RT-PCR) PMID:25252942
- Lmcd1: (TS21, RNA in situ) PMID:15618518; (TS27, RNA in situ) PMID:15618518
- Lmo1: (TS23, northern) PMID:1507224; (TS21, RNA in situ) PMID:15618518; 4 more
- Lmo2: (TS22, northern) PMID:1507224; (TS23, northern) PMID:1507224; 2 more
- Lmo3: (TS24, northern) PMID:1507224; (TS23, northern) PMID:1507224; 2 more
- Lmo4: (TS27, RNA in situ) PMID:15618518; (TS21, RNA in situ) PMID:15618518; 5 more
- Lmx1a: (TS27, RNA in situ) PMID:15618518; (TS21, RNA in situ) PMID:15618518
- Lmx1b: (TS21, RNA in situ) PMID:15618518; (TS27, RNA in situ) PMID:15618518
- Lnx2: (TS22, northern) PMID:11922143; (TS23, northern) PMID:11922143; 3 more
- Lonp2: (TS13, RT-PCR) PMID:17931718
- Lpar1: (TS20, RNA in situ) PMID:18924241
- Lpar2: (TS20, RNA in situ) PMID:18924241; (TS19, RNA in situ) PMID:18924241
- Lpar4: (TS20, RNA in situ) PMID:18924241
- Lpar5: (TS20, RNA in situ) PMID:18924241
- Lpp: (TS21, RNA in situ) PMID:15618518
- Lrrc14: (TS21, RNA in situ) PMID:19720120; (TS23, RNA in situ) PMID:19720120; 1 more
- Lrrc32: (TS23, northern) PMID:8840187
- Lrriq1: (TS15, RT-PCR) PMID:41850652; (TS17, RT-PCR) PMID:41850652
- Lrrn1: (TS17, RT-PCR) PMID:16893423
- Lrrn3: (TS21, RNA in situ) PMID:14643680
- Lrrtm4: (TS15, RNA in situ) PMID:16860615
- Lrtm1: (TS17, RT-PCR) PMID:16893423
- Lta (lymphotoxin A): (TS20, RT-PCR) PMID:8138038; (TS21, RT-PCR) PMID:8138038
- Ltbp1: (TS19, immunohistochemistry) PMID:9931372
- Ly6e: (TS22, RT-PCR) PMID:28679758; (TS24, RT-PCR) PMID:28679758
- Lzts2: (TS17, RNA in situ) PMID:21949185; (TS15, RNA in situ) PMID:21949185
- Macf1: (TS21, RNA in situ) PMID:15618518; (TS27, RNA in situ) PMID:15618518
- Mad2l1: (TS21, RNA in situ) PMID:15618518
- Maf: (TS21, RT-PCR) PMID:21628412
- Mafb: (TS21, RNA in situ) PMID:15618518; (TS21, RNA in situ) PMID:9256349; 2 more
- Mafk: (TS27, RNA in situ) PMID:15618518
- Maged1: (TS17, RNA in situ) PMID:15031102
- Magi2: (TS19, RNA in situ) PMID:14529612
- Map1lc3a: (TS26, western) PMID:18069693; (TS22, western) PMID:18069693
- Map1lc3b (microtubule-associated protein 1 light chain 3 beta): (TS22, western) PMID:18069693; (TS26, western) PMID:18069693
- Map3k4: (TS17, western) PMID:15731347
- Map3k5: (TS13, RNA in situ) PMID:17602894; (TS15, RNA in situ) PMID:17602894; 1 more
- Map4k1: (TS24, northern) PMID:9003777
- Mapk1: (TS16, western) PMID:22173944; (TS19, immunohistochemistry) PMID:15273746
- Mapk3: (TS16, western) PMID:22173944; (TS19, immunohistochemistry) PMID:15273746
- Mapk7: (TS14, RNA in situ) PMID:12221099
- Mapt: (TS17, RT-PCR) PMID:15690355
- Marcks: (TS26, northern) PMID:7862670; (TS26, western) PMID:7862670
- Marcksl1: (TS26, northern) PMID:7862670
- Mars1: (TS21, RT-PCR) PMID:18228065
- Mas1: (TS23, RNase protection) PMID:11798184; (TS21, RT-PCR) PMID:7894489; 4 more
- Max: (TS23, RT-PCR) PMID:10229200; (TS20, RT-PCR) PMID:10229200; 1 more
- Maz: (TS22, RNA in situ) PMID:29432158
- Mbd1: (TS21, RNA in situ) PMID:15618518
- Mbnl1 (muscleblind like splicing regulator 1): (TS21, RNA in situ) PMID:15618518
- Mbnl2: (TS28, RT-PCR) PMID:22846424; (TS21, RT-PCR) PMID:22846424; 1 more
- Mbnl3: (TS15, RNA in situ) PMID:12915312
- Mcl1: (TS12, western) PMID:33959612
- Mcm6: (TS19, immunohistochemistry) PMID:18265020; (TS21, immunohistochemistry) PMID:18265020
- Mdfi: (TS14, RT-PCR) PMID:20589882; (TS13, RT-PCR) PMID:20589882
- Mdh1: (TS22, RNA in situ) PMID:17626619
- Mecom: (TS13, RNA in situ) PMID:9256345; (TS21, RNA in situ) PMID:15618518; 1 more
- Med14: (TS27, RNA in situ) PMID:15618518; (TS21, RNA in situ) PMID:15618518
- Mef2a: (TS21, RNA in situ) PMID:15618518; (TS14, immunohistochemistry) PMID:8817457; 1 more
- Mef2b: (TS21, RNA in situ) PMID:15618518; (TS27, RNA in situ) PMID:15618518
- Mef2c: (TS27, RNA in situ) PMID:15618518
- Mef2d: (TS21, RNA in situ) PMID:15618518; (TS15, northern) PMID:8614558; 2 more
- Meg3: (TS20, RNA in situ) PMID:16342203; (TS22, RNA in situ) PMID:16342203; 1 more
- Meis1: (TS27, RNA in situ) PMID:15618518; (TS21, RNA in situ) PMID:15618518; 1 more
- Meis2 (Meis homeobox 2): (TS21, RNA in situ) PMID:15618518; (TS27, RNA in situ) PMID:15618518
- Meis3: (TS21, RNA in situ) PMID:15618518
- Memo1: (TS21, western) PMID:26746790
- Men1: (TS21, northern) PMID:9824159
- Meox1: (TS21, RNA in situ) PMID:15618518
- Meox2: (TS27, RNA in situ) PMID:15618518; (TS20, RNA in situ) PMID:41253813; 2 more
- Mesp1 (mesoderm posterior 1): (TS21, RNA in situ) PMID:15618518; (TS27, RNA in situ) PMID:15618518
- Mesp2 (mesoderm posterior 2): (TS21, RNA in situ) PMID:15618518
- Mest (mesoderm specific transcript): (TS17, RNA in situ) PMID:15031102
- Met: (TS21, RNA in situ) PMID:15618518; (TS27, RNA in situ) PMID:15618518; 1 more
